# synaptic vesicle proton loading

Organism: Homo sapiens
Source: SynGO

Annotated genes (17):
- ATP6V1C1 (ATPase H+ transporting V1 subunit C1): PMID 28793259 (cultneuron, frap, overexpression, antagonist)
- ATP6V0D1 (ATPase H+ transporting V0 subunit d1): PMID 28793259 (cultneuron, frap, overexpression, antagonist)
- ATP6V1G1 (ATPase H+ transporting V1 subunit G1): PMID 28793259 (cultneuron, frap, overexpression, antagonist); PMID 28793259 (cultneuron, frap, overexpression, antagonist)
- ATP6AP1 (ATPase H+ transporting accessory protein 1): PMID 28793259 (cultneuron, frap, overexpression, antagonist)
- ATP6V0A4 (ATPase H+ transporting V0 subunit a4): PMID 28793259 (cultneuron, frap, overexpression, antagonist)
- ATP6V0E2 (ATPase H+ transporting V0 subunit e2): PMID 28793259 (cultneuron, frap, overexpression, antagonist)
- ATP6V1E1 (ATPase H+ transporting V1 subunit E1): PMID 28793259 (cultneuron, frap, overexpression, antagonist)
- ATP6V1B1 (ATPase H+ transporting V1 subunit B1): PMID 28793259 (cultneuron, frap, overexpression, antagonist)
- ATP6V1G2 (ATPase H+ transporting V1 subunit G2): PMID 28793259 (cultneuron, frap, overexpression, antagonist)
- ATP6V1B2 (ATPase H+ transporting V1 subunit B2): PMID 28793259 (cultneuron, frap, overexpression, antagonist)
- ATP6V1A (ATPase H+ transporting V1 subunit A): PMID 28793259 (cultneuron, frap, overexpression, antagonist)
- ATP6AP2 (ATPase H+ transporting accessory protein 2): PMID 28793259 (cultneuron, frap, overexpression, antagonist)
- CLCN3 (Cl-/H+ antiporter 3): PMID 11182090 (intacttissue, patchclamp, generic, tmmtransport, knockout)
- ATP6V1F (ATPase H+ transporting V1 subunit F): PMID 28793259 (cultneuron, frap, overexpression, antagonist)
- ATP6V1H (ATPase H+ transporting V1 subunit H): PMID 28793259 (cultneuron, frap, overexpression, antagonist)
- ATP6V0A1 (ATPase H+ transporting V0 subunit a1): PMID 28793259 (cultneuron, frap, overexpression, antagonist)
- ATP6V1D (ATPase H+ transporting V1 subunit D): PMID 28793259 (cultneuron, frap, overexpression, antagonist)

GO term: GO:0097401
